# triglyceride mobilization

Organism: Arabidopsis thaliana
Source: Gene Ontology annotations
Aspect: biological process
Evidence codes: IMP mutant phenotype

The release of triglycerides, any triester of glycerol, from storage within cells or tissues, making them available for metabolism.

Genes annotated directly (1):
- TIM (triosephosphate isomerase): acts upstream of or within, IMP PMID:20097871

Identifier: GO:0006642
Synonyms: triacylglycerol mobilization
Parent terms: is a triglyceride metabolic process
